# response to amyloid-beta (GO:1904645)

Organism: Homo sapiens
Source: miEAA, GO Annotations mature

microRNAs (1):
- hsa-miR-200c-3p
